Gene list: n-acyltransferase activity
Species: Homo sapiens
Database: Harmonizome dataset GO Molecular Function Annotations 2015
Description: Catalysis of the transfer of an acyl group to a nitrogen atom on the acceptor molecule. (Gene Ontology, GO_0016410)
Link: http://amigo.geneontology.org/amigo/term/GO:0016410
Set type: molecular function

Genes (96):
AANAT, ALAS1, ALAS2, ARRB1, ASPNAT, ATAT1, ATF2, BAAT, BAZ1A, BRCA2, CDYL, CERS1, CERS2, CERS3, CERS4, CERS5, CERS6, CLOCK, CREBBP, EDF1, ELP3, ELP4, EP300, EPC1, ESCO2,
GLYAT, GLYATL1, GLYATL2, GLYATL3, GNPNAT1, GTF3C4, HAT1, HCFC1, HGSNAT, ING3, KANSL1, KANSL2, KANSL3, KAT14, KAT2A, KAT2B, KAT5, KAT6A, KAT6B, KAT7, KAT8, MCRS1, MED24, NAA10, NAA11,
NAA15, NAA16, NAA20, NAA30, NAA40, NAA50, NAA60, NAA80, NAGS, NAT1, NAT10, NAT14, NAT16, NAT2, NAT8, NAT8B, NAT9, NCOA1, NCOA2, NCOA3, NMT1, NMT2, OGA, OGT, PHF20,
SAP130, SAT1, SAT2, SATL1, SMARCE1, SRCAP, SUPT3H, SUPT7L, TADA1, TADA2A, TADA3, TAF1, TAF10, TAF1L, TAF5, TAF5L, TAF6L, TAF9, TLCD3B, USP22, WDR5
